ZNF605 (zinc finger protein 605)
Homo sapiens, ChEA3 tissue library, heart

Content: genes co-expressed with the factor in samples of this tissue

Co-expressed genes (300):
SNUPN, SMG1P7, MYO1H, SACK1F, PRPH, TTC23, MAP3K13, TTPAL, REEP1, EFCAB12, RP11-1212A22.4, C1QTNF7, MUCL3, DEFA1, FBXO48, SMARCAL1, LRRTM4, NOX5, AK9, RIPK1, MUC6, DBT, ST8SIA5, SEC14L2, MPPED2,
IL17RB, TMEM156, TM4SF4, FAM228B, CDC50B, POU6F2, RAD51AP1P1, TATDN2P1, RP11-76E16.2, OR2Z1, PPIAP7, CTD-2086L14.1, RP11-434D2.9, AFG3L2P1, MUTYH, SASH1, HSPA7, ZNF831, TICRR, RP11-566K19.9, DIP2C-AS1, TMEM101, RSPH6A, HPS5, SLC27A2,
GPRASP1, PRPF3, RTEL1-TNFRSF6B, FAM20A, CCNO, POU2F2, TVP23B, MTCL1, AFF3, FAM174C, UBXN1, TGFB3, TUT1, ZNF280D, NSD1, MARCHF4, HDHD3, KLHL6, UTP11, ATAD3B, ITGA4, CNGB1, HOXC6, WWP2, TG,
RP11-124L9.2, HLF, ERLIN2, ZNF366, KBTBD11, PSMD10P3, HABP2, FAF1, ARHGEF18, PRSS2, OTUD7B, WDR3, FERRY3, MYO16, MICALL1, DSC3, CFAP97, NADSYN1, DIO2, CCDC144NL, AKAP13, C10orf90, RP11-466J24.1, DMKN, SH3PXD2B,
NEU3, AC008072.1, CIRSR, FOXA2, C1GALT1P1, NEK4, AC110926.4, NAV2, PKD1, PLEKHA1, AP3M1, SESN3, DNASE1, CACNA1I, ALOXE3, APOBR, HEBP2, LARP7P3, TTC6, MYO10, PRSS22, RP13-582O9.6, GTF2F1, ZCCHC3, TOR4A,
ANKRD13D, PRSS59P, PKHD1L1, TRIOBP, ADPRS, ICAM5, RP11-506B6.5, BCLAF3, PSKH1, U66059.29, DUT, ZC3H13, METTL22, RP11-505K9.4, E2F7, GOLGA6C, AKIRIN2, PRSS3, DMWD, IFT38, STX17, ZNF225, OPN4, CCDC148, ENSA,
NFAT5, ZBTB35, ADCY4, SUZ12P1, KIF27, POLR1HASP, ZNF671, NAALADL2, ROCK1, SLC13A4, ZNF154, CREB1, RP11-252A24.2, UBE2Q2P1, ADH1A, RAD52, CSNK1G1, NBPF12, PRR4, LINC00680, RP3-449O17.1, HLA-L, GANC, LINC01347, MTERF1,
AC156455.2, SLC9A8, DTWD1, BMS1P1, GTF2IP7, TAOK1, NBPF1, NSUN6, ZNF778, ACSM2A, ZRANB1, ACSM2B, CA5B, RRN3P1, PARG, ARID1B, RP11-308D16.2, UBE2Q2P2, ALG14, RP11-646I6.3, DISC1, OAZ3, RP11-568K15.1, DUOX1, HSD17B2,
ZNF23, NFATC3, CFAP44, SUGT1, TCTN2, FAM186A, GUSBP1, ZNF573, SCIMP, VDAC1P8, GUSBP2, RP11-226E21.4, LRRC37B, ZNF19, SMAD1, PARGP1, TPTE2P2, ZNF518A, ZNF717, SPECC1L-ADORA2A, OBI1, STAB2, ZNF701, DNM1P46, LRRC37BP1,
GTF2IP12, DET1, WRN, AGBL4, USP3, RP11-1023L17.1, SMIM8, KRT18P31, GOLGA6L4, NOL10, HMGN2P46, ZNF322, TPTEP1, ARMCX4, LRRD1, EFCAB3, CATSPERB, KCNJ13, MED6, CASP8AP2, AC007040.11, PKD2L2, SNX18P3, SLC71A3P, GOLGA8R,
ZNF718, RCAN3, RP11-345P4.6, CFAP70, LMLN, CCDC200, BRI3BP, ANKRD20A3P, P2RX7, FAM91A1, TANGO6, ALG10, ZKSCAN7, PDPK2P, BMS1P4, CC2D2B, XAF1, NKAPP1, SLX4, SHISAL2A, TMF1, ZNF549, PFN1P2, SPATA17, SETMAR,
LLNLF-187D8.1, FLG, RP11-1277A3.2, SYT16, KIAA2012, BMS1P2, RPL23AP32, ADAM20, BMS1P17, DCP1A, RP11-507M3.1, BEND7, LRRC36, MRPS31P5, ZNF550, EIF4ENIF1, RP1-283E3.4, WDR89, KCNB1, ZNF773, UHRF2P1, JRK, ELOA, RP11-174O3.3, DTNA
